Organism: Macaca mulatta
Source: Gene Ontology annotations
Aspect: molecular function
Evidence codes: IEA electronic annotation

Genes annotated directly (1):
- IPMK (inositol polyphosphate multikinase): enables, IEA

GO term: inositol-1,3,4,6-tetrakisphosphate 5-kinase activity
Catalysis of the reaction: 1D-myo-inositol 1,3,4,6-tetrakisphosphate + ATP = 1D-myo-inositol 1,3,4,5,6-pentakisphosphate + ADP + H+.
Identifier: GO:0047326
Synonyms: inositol 1,3,4,6-tetrakisphosphate 5-kinase activity
Parent terms: is a inositol tetrakisphosphate kinase activity
